Module: M14.7
Species: Homo sapiens
Database: BloodGen3 blood transcription modules
Module aggregate: A35
Method: co-expression across 16 blood transcriptome conditions

Genes (31):
- FBXL5 (F-box and leucine rich repeat protein 5)
- LOC255809
- RIN3 (Ras and Rab interactor 3)
- TFE3 (transcription factor binding to IGHM enhancer 3)
- MLKL (mixed lineage kinase domain like pseudokinase)
- DHRS12 (dehydrogenase/reductase 12)
- RIT1 (Ras like without CAAX 1)
- PGM2 (phosphoglucomutase 2)
- SLC40A1 (solute carrier family 40 member 1)
- JAK2 (Janus kinase 2)
- PDZD8 (PDZ domain containing 8)
- FLJ40448
- GPR108 (G protein-coupled receptor 108)
- TMEM185B (transmembrane protein 185B)
- PHTF1 (putative homeodomain transcription factor 1)
- BATF (basic leucine zipper ATF-like transcription factor)
- SLC36A1 (solute carrier family 36 member 1)
- POR (cytochrome p450 oxidoreductase)
- TBC1D8 (TBC1 domain family member 8)
- SLC9A8 (solute carrier family 9 member A8)
- IPO11 (importin 11)
- WSB2 (WD repeat and SOCS box containing 2)
- TYMP (thymidine phosphorylase)
- FKBP15 (FKBP prolyl isomerase family member 15)
- NEU1 (neuraminidase 1)
- CPEB3 (cytoplasmic polyadenylation element binding protein 3)
- GADD45A (growth arrest and DNA damage inducible alpha)
- RAB1A (RAB1A, member RAS oncogene family)
- UNC13D (unc-13 homolog D)
- MFN2 (mitofusin 2)
- SLC24A4 (solute carrier family 24 member 4)
